microRNA set: AGGUUAU
Species: Mus musculus
Database: miEAA, miRBase Seed family mature

microRNAs (1):
- mmu-miR-154-5p
